Cerebellar hemorrhage
Homo sapiens, Human Phenotype Ontology gene annotations

Hemorrhage into the parenchyma of the cerebellum.

Identifier: HP:0011695
Synonyms: Cerebellar haemorrhage
Parent terms: is a Intracranial hemorrhage

Genes with this phenotype in their diseases (6):
- PCCB (propionyl-CoA carboxylase subunit beta): propionic acidemia (OMIM:606054, occasional)
- APP (amyloid beta precursor protein): cerebral amyloid angiopathy, APP-related (OMIM:605714, 4/4)
- PCCA (propionyl-CoA carboxylase subunit alpha): propionic acidemia (OMIM:606054, occasional)
- MMUT (methylmalonyl-CoA mutase): methylmalonic aciduria due to methylmalonyl-CoA mutase deficiency (OMIM:251000, occasional)
- IVD (isovaleryl-CoA dehydrogenase): isovaleric acidemia (OMIM:243500, occasional)
- ACAD9 (acyl-CoA dehydrogenase family member 9): Acyl-CoA dehydrogenase 9 deficiency (ORPHA:99901, occasional)
